fructose binding (GO:0070061)
Homo sapiens, miEAA, GO Annotations indirect mature

microRNAs (254):
hsa-miR-6515-3p, hsa-miR-3689d, hsa-miR-2276-5p, hsa-miR-6734-5p, hsa-miR-1226-5p, hsa-miR-196b-3p, hsa-miR-6738-5p, hsa-miR-942-5p, hsa-miR-4433a-3p, hsa-miR-92b-3p, hsa-miR-6738-3p, hsa-miR-1304-5p, hsa-miR-513a-5p, hsa-miR-1976, hsa-miR-6808-5p, hsa-miR-6850-3p, hsa-miR-645, hsa-miR-23b-3p, hsa-miR-6843-3p, hsa-miR-27b-3p, hsa-miR-455-3p, hsa-miR-627-3p, hsa-miR-4639-3p, hsa-miR-1827, hsa-miR-4481,
hsa-miR-6834-5p, hsa-miR-103a-2-5p, hsa-miR-1250-3p, hsa-miR-6890-3p, hsa-miR-6506-5p, hsa-miR-196b-5p, hsa-miR-193b-5p, hsa-miR-129-2-3p, hsa-miR-330-5p, hsa-miR-483-3p, hsa-miR-2277-3p, hsa-miR-5690, hsa-miR-4534, hsa-miR-6805-5p, hsa-miR-6131, hsa-miR-140-3p, hsa-miR-6727-3p, hsa-miR-622, hsa-miR-585-5p, hsa-miR-331-3p, hsa-miR-9-5p, hsa-miR-544a, hsa-miR-4797-5p, hsa-miR-4787-5p, hsa-miR-1225-3p,
hsa-miR-4319, hsa-miR-383-3p, hsa-miR-6876-5p, hsa-miR-6836-3p, hsa-miR-4649-3p, hsa-miR-4279, hsa-miR-1301-3p, hsa-miR-149-3p, hsa-miR-1233-5p, hsa-miR-3622a-3p, hsa-miR-665, hsa-miR-4326, hsa-miR-6893-5p, hsa-miR-6747-3p, hsa-miR-151b, hsa-miR-3145-5p, hsa-miR-6848-3p, hsa-miR-4726-3p, hsa-miR-1273h-5p, hsa-miR-642a-5p, hsa-miR-3689c, hsa-miR-6777-3p, hsa-miR-3689a-3p, hsa-miR-6871-3p, hsa-let-7b-5p,
hsa-miR-6815-5p, hsa-miR-92a-3p, hsa-miR-4284, hsa-miR-6780a-5p, hsa-miR-6812-3p, hsa-miR-3664-3p, hsa-miR-3667-3p, hsa-miR-197-3p, hsa-miR-4772-3p, hsa-miR-3934-5p, hsa-miR-6791-3p, hsa-miR-554, hsa-miR-4524a-3p, hsa-miR-6516-5p, hsa-miR-6829-3p, hsa-miR-7106-5p, hsa-miR-335-5p, hsa-miR-6851-5p, hsa-miR-6884-5p, hsa-miR-378a-3p, hsa-miR-4693-5p, hsa-miR-5194, hsa-miR-4701-3p, hsa-miR-6793-3p, hsa-miR-3914,
hsa-miR-6733-3p, hsa-miR-4727-5p, hsa-miR-517-5p, hsa-miR-1260b, hsa-miR-7107-5p, hsa-miR-650, hsa-miR-4722-5p, hsa-miR-6807-5p, hsa-miR-5571-5p, hsa-miR-6881-3p, hsa-miR-3925-3p, hsa-miR-508-5p, hsa-miR-493-3p, hsa-miR-5007-5p, hsa-miR-552-3p, hsa-miR-6840-3p, hsa-miR-6790-3p, hsa-miR-3184-5p, hsa-miR-200b-5p, hsa-miR-4745-5p, hsa-miR-4687-5p, hsa-miR-1914-3p, hsa-miR-1199-5p, hsa-miR-6892-3p, hsa-miR-125b-5p,
hsa-miR-653-5p, hsa-miR-4252, hsa-miR-6779-5p, hsa-miR-7114-5p, hsa-miR-6764-5p, hsa-miR-433-3p, hsa-miR-1470, hsa-miR-27a-3p, hsa-miR-1266-3p, hsa-miR-1227-3p, hsa-miR-6810-3p, hsa-miR-764, hsa-miR-5001-3p, hsa-miR-150-5p, hsa-miR-505-5p, hsa-miR-6802-5p, hsa-miR-512-5p, hsa-miR-6720-3p, hsa-miR-892a, hsa-miR-668-5p, hsa-miR-676-5p, hsa-miR-6728-3p, hsa-miR-6801-3p, hsa-miR-378a-5p, hsa-miR-1234-3p,
hsa-miR-4738-3p, hsa-miR-7160-5p, hsa-miR-4302, hsa-miR-3663-5p, hsa-miR-24-3p, hsa-miR-1247-3p, hsa-miR-129-1-3p, hsa-miR-6499-3p, hsa-miR-124-3p, hsa-miR-3650, hsa-miR-4684-5p, hsa-miR-6734-3p, hsa-miR-6799-5p, hsa-miR-4478, hsa-miR-3134, hsa-miR-8058, hsa-miR-149-5p, hsa-miR-324-3p, hsa-miR-4728-3p, hsa-miR-4722-3p, hsa-miR-4290, hsa-miR-4485-5p, hsa-miR-3689b-3p, hsa-miR-6865-5p, hsa-miR-5193,
hsa-miR-1915-3p, hsa-miR-615-3p, hsa-miR-3135a, hsa-miR-877-3p, hsa-miR-1179, hsa-miR-935, hsa-miR-4476, hsa-miR-3615, hsa-miR-4703-3p, hsa-miR-510-3p, hsa-miR-6165, hsa-miR-1281, hsa-miR-7847-3p, hsa-miR-122-5p, hsa-miR-6751-3p, hsa-miR-649, hsa-miR-18a-3p, hsa-miR-485-5p, hsa-miR-186-3p, hsa-miR-6794-3p, hsa-miR-6821-3p, hsa-miR-6776-5p, hsa-miR-324-5p, hsa-miR-6778-5p, hsa-miR-4695-5p,
hsa-miR-30b-3p, hsa-miR-542-3p, hsa-miR-125a-5p, hsa-miR-3612, hsa-miR-7-5p, hsa-miR-454-5p, hsa-miR-4468, hsa-miR-1304-3p, hsa-miR-320a-3p, hsa-miR-4768-3p, hsa-miR-940, hsa-miR-3622b-5p, hsa-miR-423-5p, hsa-miR-6861-5p, hsa-miR-3157-5p, hsa-miR-4728-5p, hsa-miR-4443, hsa-miR-7110-3p, hsa-miR-8082, hsa-miR-661, hsa-miR-498-5p, hsa-miR-3929, hsa-miR-4790-3p, hsa-miR-1226-3p, hsa-miR-4318,
hsa-miR-619-5p, hsa-miR-5089-5p, hsa-miR-125a-3p, hsa-miR-128-3p, hsa-miR-200a-5p, hsa-miR-6069, hsa-miR-6869-5p, hsa-miR-1244, hsa-miR-640, hsa-miR-153-5p, hsa-miR-873-5p, hsa-miR-510-5p, hsa-miR-6736-5p, hsa-miR-6883-5p, hsa-miR-5682, hsa-miR-6779-3p, hsa-miR-484, hsa-miR-4691-3p, hsa-miR-151a-5p, hsa-miR-5009-5p, hsa-miR-670-3p, hsa-miR-7977, hsa-miR-6845-3p, hsa-miR-1251-5p, hsa-miR-3622b-3p,
hsa-miR-423-3p, hsa-miR-374c-3p, hsa-miR-6785-5p, hsa-miR-1262
